Set: bile acid transmembrane transporter activity
Species: Homo sapiens
Database: Harmonizome dataset GO Molecular Function Annotations 2025
Description: Catalysis of the transfer of bile acid from one side of the membrane to the other. Bile acids are any of a group of steroid carboxylic acids occurring in bile, where they are present as the sodium salts of their amides with glycine or taurine. (Gene Ontology, GO_0015125)
Link: http://amigo.geneontology.org/amigo/term/GO:0015125
Set type: molecular function
Association: gene-molecular function associations from curated gene annotations
Measurement: association by literature curation

Genes (19):
- SLC51B (SLC51 subunit beta)
- SLC10A4 (solute carrier family 10 member 4)
- SLCO1B3-SLCO1B7 (SLCO1B3-SLCO1B7 readthrough)
- SLCO1C1 (solute carrier organic anion transporter family member 1C1)
- ABCC4 (ATP binding cassette subfamily C member 4 (PEL blood group))
- SLC10A1 (solute carrier family 10 member 1)
- ABCB11 (ATP binding cassette subfamily B member 11)
- CEACAM1 (CEA cell adhesion molecule 1)
- SLCO1A2 (solute carrier organic anion transporter family member 1A2)
- ABCC11 (ATP binding cassette subfamily C member 11)
- SLCO1B1 (solute carrier organic anion transporter family member 1B1)
- SLCO1B3 (solute carrier organic anion transporter family member 1B3)
- SLC10A6 (solute carrier family 10 member 6)
- SLC10A5 (solute carrier family 10 member 5)
- SLC10A2 (solute carrier family 10 member 2)
- ABCC3 (ATP binding cassette subfamily C member 3)
- SLCO2B1 (solute carrier organic anion transporter family member 2B1)
- AKR1C4 (aldo-keto reductase family 1 member C4)
- SLC10A3 (solute carrier family 10 member 3)
